ETV1 (ETS variant transcription factor 1)
Homo sapiens, ChEA3 tissue library, prostate

Content: genes co-expressed with the factor in samples of this tissue

Co-expressed genes (300):
PKIB, UGT2B15, SLC6A19, LINC03041, RP11-1084J3.1, ADGRG6, CSMD1, GASK1B, PCDH11Y, EPHA7, MAP1B, AIDA, TLL1, SEMA6A, ZPLD1, ADRA2A, DGKH, RP11-757O6.6, LRRN1, GLYATL1, DDC, FBXL17, C2orf69P1, USP9Y, KLHL1,
ZNF491, SLC22A2, RP11-1319K7.1, RP11-195E2.2, HACL1, TUBB4A, RP11-555K2.1, RP11-1415C14.3, RP11-555K2.2, ATG3, ZNF132, GRIK1, MYRIP, SELENBP1, IGF2R, GALNT10, FAHD2P1, VTA1, MIOXP1, CLTC, SHTN1, ST3GAL1, RP11-536C10.2, NUP93, ZNF772,
HNRNPA1P73, MAGEA10, UGT2B10, SLITRK3, MMP16, TTLL6, PLCB4, CLCN3, UFL1, USP46, FAM168B, ZIK1, CPNE3, PLPPR1, RP11-40A7.2, MIA3, RP11-288G3.4, SESN1, RP11-548K12.13, PRKD1, RAC1P3, GTF2IP6, MIMS2, GRB10, ZNF84,
SNX18P13, GUSBP9, NIPSNAP3A, LUZP2, RBMY1A3P, POLR2B, ZNF253, CDRT15P10, ST7, BMPR2, SHOC2, CDC42BPA, ZIC2, NETO1, DSEL, MOB1B, SERBP1P4, ADAMTS1, ATMIN, TMPRSS6, NAT2, DDO, DSC2, NPM1P21, PLEKHB1,
OR8G3, GTF2H2B, RP11-1267H10.3, RP11-1267H10.1, PGM2, CH17-78J1.1, ZNF433, ZC4H2, PMS2, RAB6C, SPON2, CDK19, CH17-248H7.2, BROX, JAK2, BP-2171C21.4, PAICS, ZNF730, CRACD, ZNF260, NCAM2, RBBP9, CSDE1, SNX18P23, MANEA,
RP11-98J23.2, AKAP5, RDX, BARD1, PDCD2, USP43, SVIP, ST13, CCNI, FHIP2A, RP11-124L9.6, QSOX1, GTF2IP4, OXCT1, DDX6, THSD7B, TMEM144, GRAMD1C, MYO6, RP11-140C18.2, OR8G5, AC009237.8, ZNF189, FGFRL1, PEG3,
SYNGR4, SEPTIN11, FECH, FAM27D1, PRMT9, APH1B, ATP2B1, GPR148, FRG1GP, TMEM59L, MYH10, CH17-140K24.8, LRBA, CCT7P2, ENAH, ARHGAP42P2, PCDHB5, AMD1, DENND1B, GULP1, CNDP2, KDM5B, MTMR4, CLSTN3, ZNF625-ZNF20,
RP11-382M14.1, AIG1, CAMK2N1, TENM2, AC139103.1, CYFIP2, PIK3R3, KIAA0232, RCBTB1, KRT20, CDC42SE2, CTD-2054N24.1, RBMY2WP, EEF1A1P20, PEX19, HSD17B4, NREP, DCTN4, PTPRR, CTC-359D24.3, ZNF648, ZNF664, TSPYL1, TSPYL4, RP11-511B7.1,
PLGRKT, ADAM1A, SEL1L3, ZFP28, ADAMTS20, RP13-150K15.1, ZNF878, RDH12, SNX18P24, GYG2, UGT2B27P, LDAH, IREB2, GRK1, NEK6, C6orf118, TBC1D5, GPR63, RELCH, TULP4, AC133551.1, MBNL2, GLP1R, ZNF658B, TAF9B,
SEPTIN3, ATP6V1A, PCDHGB1, MAN1A2P1, GTF2H2C, PPP3CA, CHIC1, GNB1, RP11-754I20.1, SMARCE1, ASPH, GFM1, LDHBP3, UBFD1, ZBED3, PHKB, PRKAA1, MTND4P20, ANKRD28, SLC25A30, CRYBB2, GPRASP2, PRUNE2, HDHD2, ETDB,
FAR1, NTS, DCAF7, RIMS1, PDE10A, TCAIM, PCDHGB5, TSPY6P, FAM166AP5, HDAC2, MARVELD2, ANK3, EEPD1, DYNC1LI2, MCCC1, HEPN1, MTCYBP21, CMTM4, MED23, RP11-293B20.2, STRBP, PLEKHB2, FOLH1, HACD3, GALNT3,
RP11-115A14.1, KIF1B, SEPSECS, PRKAR1A, MAPRE2, RAB26, FAM13B, NDUFB4, SNRPGP15, LTN1, RP11-285M22.2, SLC9D1, THRB, SNRNP200, SCARB2, SDAD1P1, CAPRIN1, ZNF778, CDC40, HARS2, SETD7, ZNF300, BP-21264C1.1, PEBP1, TP53TG3B
